Organism: Homo sapiens
Source: Alliance of Genome Resources disease annotations
Evidence codes: IAGP association of genotype and phenotype; IEA electronic annotation

Associated genes (1):
- SCN4A (sodium voltage-gated channel alpha subunit 4): implicated via orthology, IEA based on Scn4a (Mmu) | implicated, IAGP PMID:12933953; IAGP

Disease: hyperkalemic periodic paralysis
An autosomal dominant familial disorder which presents in infancy or childhood and is characterized by episodes of weakness associated with hyperkalemia. During attacks, muscles of the lower extremities are initially affected, followed by the lower trunk and arms. Episodes last from 15-60 minutes and typically occur after a period of rest following exercise. A defect in skeletal muscle sodium channels has been identified as the cause of this condition. Normokalemic periodic paralysis is a closely related disorder marked by a lack of alterations in potassium levels during attacks of weakness. (Adams et al., Principles of Neurology, 6th ed, p1481)
Identifier: DOID:14451
Synonyms: adynamia episodica hereditaria; Adynamia Episodica Hereditaria with or without Myotonia; Familial Hyperkalemic Periodic Paralysis; Gamstorp Disease; Gamstorp Episodic Adynamy; HYPERKALEMIC PERIODIC PARALYSIS TYPE 1
Parent terms: is a familial periodic paralysis
